Human polyomavirus 6 large T antigen
Homo sapiens, Enrichr library Virus-Host PPI P-HIPSTer 2020

Set type: human proteins that interact, or are predicted to interact, with a virus or viral protein
Resource: http://phipster.org/

Genes (72):
MACF1 UBC GRB2 YWHAB HSPA8 SQSTM1 SRC STAT3 CREB3L1 SPTA1 UBD STX4 PPP2R1A SIN3B ELAVL1 MT-ND4L PFAS TNNI2 BRCA1 VARS1 UPF2 COPB1 SPTAN1 FN1 SUMO2
STAT1 ABL1 CUL3 RBL1 CHERP TRIM28 SGTA TP73 SFN NDUFA9 GSK3B EGFR TP53 CTNNB1 TLN1 YWHAG SDHD TAP2 YWHAH CDK2 VCP YWHAE ALB PPP2R1B AP2A1
YWHAQ PKM BAG3 SPTBN1 CCND1 KAT2A RBL2 CSNK2A1 VCAM1 ATM B2M APP HSPA4 HSPA5 RB1 TP63 EP300 LILRB1 DST TRIB3 TK1 YWHAZ
